# nuclear type mitochondrial complex I deficiency 5

Organism: Rattus norvegicus
Source: Alliance of Genome Resources disease annotations
Evidence codes: IEA electronic annotation

A nuclear type mitochondrial complex I deficiency that has material basis in homozygous or compound heterozygous mutation in the NDUFS1 gene on chromosome 2q33.3.

Associated genes (1):
- Ndufs1 (NADH:ubiquinone oxidoreductase core subunit S1): implicated via orthology, IEA based on ND-75 (Dme), NDUFS1 (Hsa)

Identifier: DOID:0112068
Synonyms: MC1DN5; NDUFS1-related condition
Parent terms: is a autosomal recessive disease; is a nuclear type mitochondrial complex I deficiency
